# inherited blood coagulation disease

Organism: Homo sapiens
Source: Harmonizome dataset DISEASES Text-mining Gene-Disease Association Evidence Scores
Set type: disease
Association: gene-disease associations from automated text-mining of biomedical literature
Measurement: association by text-mining

Genes (230):
VWF, F9, F8, F7, GP9, ITGA2B, F5, F2, SERPINC1, F3, ITGB3, PROS1, GP1BA, F13A1, SSB, ADAMTS13, COX5A, PROC, POU2F3, F12, PLG, MTHFR, ABO, F13B, SERPIND1,
GP1BB, SEBOX, FN1, MYH9, THBD, PF4, NONO, F2R, F10, SELP, PLAT, FERMT3, ITSN2, TFPI, F11, HLA-DPA1, ENO3, SERPINF2, MMRN1, LPO, CD36, CD9, PTK2, PPBP, ITGA2,
FURIN, CD63, AVP, TIMD4, DBP, PROCR, ALB, MAMDC4, ANKRD26, SERPINA5, DLL1, INSC, RASGRP2, GP5, MPI, SYK, NBPF8, HPSE2, IRF6, SCARB2, IL11, ST14, STAC, INTS9, BHLHE22,
GP6, SERPINE1, SCARB1, ASRGL1, GNGT2, RAP1B, TMPRSS13, FGB, DHX40, CANX, ITGB2, MED29, PAFAH1B2, PEAR1, ANOS1, CPB2, CKM, ONECUT2, AASDHPPT, GAB2, PLCG2, STXBP5, RD3, ANO2, MCFD2,
CD4, ENGASE, JAK2, CD47, HRG, PTPN6, THPO, ANO6, TUB, THBS1, ATP2B4, NBPF10, KRT31, FGA, FGG, GPX2, VPS33B, CFI, CFP, LCP2, CR1, AMBP, CDSN, CD46, SEPTIN5,
NFE2, FPR1, CFB, LMAN1, ICAM4, TBXA2R, CLEC1B, ITGB8, ITGB6, AK2, HNF1A, ITGB7, NDE1, SLC7A4, CSN1S1, GOLPH3, SLC71A1, ACTB, FEV, CFHR1, ONECUT1, SERPINA10, ACTG1, MPL, NALF2,
HLF, LGALS8, NAGPA, FOXM1, TLN1, HAND1, SRRM1, UMOD, BLTP1, C3, ITGB1, ITGB4, GABRD, FBL, SERPINA1, NFIC, RASGRP1, NFIX, VIL1, XG, PLEK, GLS, SRSF1, ZFPM1, PMM2,
PML, DYNLRB1, FBLL1, BACE2, UGT1A6, IL6R, TNFSF18, RPGRIP1L, GGCX, SHB, NT5C1A, PIGA, B4GALNT2, SERPINB1, WRAP73, BTK, LTA4H, FLNA, P2RY12, PRDX6, UGT1A1, GCNT2, IRF7, CTSH, TCF3,
TPT1, SEC23B, GLB1, GLS2, HOXB9, RUNX1, SPSB1, SORD, NAGLU, ATP2A3, ZNF185, KNG1, CD52, AADACL3, FXYD5, CPA6, PLGLB1, HOXB1, HADHA, CLEC4M, SEMG1, CHRM3, GRB2, SERPINB2, IGLV7-43,
ANGPT2, TNFSF13B, FCGRT, ICAM2, KRT83
